Organism: Danio rerio
Source: Gene Ontology annotations
Aspect: molecular function
Evidence codes: IBA biological aspect of ancestor; IEA electronic annotation

Genes annotated directly (1):
- oprm1: enables, IEA; IBA

GO term: beta-endorphin receptor activity
Combining with beta-endorphin, and transmitting the signal across the membrane by activating an associated G-protein. Beta-endorphin is a peptide, 31 amino acids long, resulting from processing of the precursor proopiomelanocortin (POMC).
Identifier: GO:0004979
Parent terms: is a melanocortin receptor activity; is a G protein-coupled opioid receptor activity; is a neuropeptide receptor activity
